# MP_ABNORMAL_JEJUNUM_MORPHOLOGY

Organism: Mus musculus
Source: MSigDB 2026.2.Mm, Mammalian Phenotype Ontology

any structural anomaly of the portion of the small intestine that extends from the duodenum to the ileum

Members (25):
Pramel12, Foxl1, Cdkn1c, Epcam, E2f3, Id2, Ybx3, Cldn15, Fdx2, Nkx2-3, Trim71, Dennd5b, Slc29a3, Slc12a5, Gpx1, Ptk6, Lipa, Ap1m2, Cftr, Cadps2, Smtn, Nucks1, Tmem248, Bcam, Fam227b

Exact source: MP:0004002
